Organism: Drosophila melanogaster
Source: Gene Ontology annotations
Aspect: biological process
Evidence codes: IEA electronic annotation; IMP mutant phenotype

Genes annotated directly (3):
- ari-1 (ariadne 1): involved in, IMP PMID:10880484
- Myc (Myc): involved in, IMP PMID:23791523
- spi (spitz): involved in, IMP PMID:24139822

Genes annotated directly: involved in, IEA (4):
- trol (terribly reduced optic lobes)
- stan (starry night)
- CadN (Cadherin-N)
- N (Notch)

Further genes annotated to more specific terms (60):
- Actbeta (Activin-beta)
- Ama (Amalgam)
- aPKC (atypical protein kinase C)
- atl (atlastin)
- babo (baboon)
- bun (bunched)
- Cdc37 (Cell division cycle 37)
- chic (chickadee)
- Cka (Connector of kinase to AP-1)
- Dap160 (Dynamin associated protein 160)
- dar1 (dendritic arbor reduction 1)
- daw (dawdle)
- DCTN1-p150 (Dynactin 1, p150 subunit)
- dpn (deadpan)
- dsh (dishevelled)
- E(spl)m3-HLH (Enhancer of split m3, helix-loop-helix)
- E(spl)mbeta-HLH (Enhancer of split mbeta, helix-loop-helix)
- E(spl)mgamma-HLH (Enhancer of split mgamma, helix-loop-helix)
- esg (escargot)
- Fmr1 (Fragile X messenger ribonucleoprotein 1)
- fz (frizzled)
- G9a (G9a)
- gcm (glial cells missing)
- GM130 (Golgi matrix protein 130 kD)
- hh (hedgehog)
- Hr51 (Hormone receptor 51)
- Hsp83 (Heat shock protein 83)
- InR (Insulin-like receptor)
- kat-60L1 (katanin p60-like 1)
- klu (klumpfuss)
- Lis-1 (Lissencephaly-1)
- lva (lava lamp)
- mir-124 (mir-124 stem loop)
- mir-31a (mir-31a stem loop)
- mir-ban (bantam)
- Mob4 (MOB kinase activator 4)
- nerfin-1 (nervous fingers 1)
- nudC (nudC)
- nudE (nudE)
- pk (prickle)
- PlexB (Plexin B)
- pros (prospero)
- pyr (pyramus)
- Rab1 (Rab1)
- Rac1 (Rac1)
- repo (reversed polarity)
- Rheb (Ras homolog enriched in brain)
- RIOK1 (RIO kinase 1)
- RIOK2 (RIO kinase 2)
- Sar1 (Secretion-associated Ras-related 1)
- Sec23 (Secretory 23)
- Seipin (seipin)
- shot (short stop)
- Smox (Smad on X)
- spas (spastin)
- spict (spichthyin)
- Vang (Van Gogh)
- Wnt5 (Wnt oncogene analog 5)
- yki (yorkie)
- zld (zelda)

GO term: positive regulation of neurogenesis
Any process that activates or increases the frequency, rate or extent of neurogenesis, the generation of cells within the nervous system.
Identifier: GO:0050769
Synonyms: up regulation of neurogenesis; up-regulation of neurogenesis; upregulation of neurogenesis
Parent terms: is a positive regulation of cell development; is a regulation of neurogenesis; is a positive regulation of nervous system development
Regulates: positively regulates neurogenesis
Child terms with annotated genes: positive regulation of neuroblast proliferation (28); positive regulation of gliogenesis (8); positive regulation of long-term neuronal synaptic plasticity (1); positive regulation of axonogenesis (17); positive regulation of dendrite morphogenesis (11)
